# TRIB1 (tribbles pseudokinase 1)

Organism: Homo sapiens
Source: KEA3, STRING.bind library
Content: physical partners from STRING

Interacting proteins (23):
CAB39L AKT1 CAMKK2 COP1 AKT3 CAMKK1 PRKAG1 AKT2 PRKAB1 PRKAB2 OXSR1 SLC2A10 STK39 SLC2A13 SLC2A12 STRADA CAB39 MAP2K1 SLC2A8 SLC2A6 PRKAG3 PRKAG2 STRADB
